Organism: Caenorhabditis elegans
Source: Gene Ontology annotations
Aspect: cellular component
Evidence codes: IDA direct assay

Genes annotated directly (5):
- nmy-1 (Myosin-11): located in, IDA PMID:14522875
- pat-10 (EF-hand domain-containing protein): located in, IDA PMID:10402470
- let-502 (Rho-associated protein kinase let-502): located in, IDA PMID:14522875
- gst-4 (Glutathione S-transferase 4): located in, IDA PMID:12757851
- src-1 (Tyrosine protein-kinase src-1): located in, IDA PMID:19210548

Further genes annotated to more specific terms (149):
- F36F2.1 (Actin-binding Rho-activating protein)
- tni-3 (Troponin I 3)
- tns-1 (Tensin homolog)
- mlc-1 (Myosin regulatory light chain 1)
- aldo-1 (Fructose-bisphosphate aldolase 1)
- ltd-1 (Lim and transglutaminase domain protein ltd-1)
- nmy-2 (Myosin-11)
- zyx-1 (Zyxin)
- ttn-1 (Ig-like domain-containing protein;Titin;Titin homolog)
- bre-1 (GDP-mannose 4,6 dehydratase 1)
- cpn-3 (Calponin-homology (CH) domain-containing protein)
- pxl-1 (Paxillin homolog 1)
- hip-1 (STI1 domain-containing protein)
- tmd-2 (Tropomodulin)
- Y57G11C.3 (Putative 6-phosphogluconolactonase)
- glrx-3 (Glutaredoxin 3)
- rml-1 (UTP--glucose-1-phosphate uridylyltransferase)
- unc-89 (Muscle M-line assembly protein unc-89)
- unc-95 (LIM domain-containing protein unc-95)
- myo-1 (Myosin-1)
- tmie-1 (Transmembrane inner ear)
- hsp-12.1 (SHSP domain-containing protein)
- F21C10.7 (Ig-like domain-containing protein)
- myo-3 (Myosin-3)
- phaf-1 (PHAF1 protein T01G9.2)
- sgca-1 (CADG domain-containing protein;Dystroglycan-type cadherin-like domain-containing protein)
- stn-2 (PDZ domain-containing protein)
- igdb-2 (Ig-like and fibronectin type-III domain-containing protein 2)
- dnc-4 (Dynactin subunit 4)
- unc-94 (Tropomodulin)
- sup-9 (Two pore potassium channel protein sup-9)
- pat-2 (Integrin alpha pat-2)
- unc-97 (LIM domain-containing protein unc-97)
- unc-70 (Spectrin beta chain)
- C47B2.2 (Phosphoribosyltransferase domain-containing protein)
- clp-1 (Calpain clp-1)
- atn-1 (Alpha-actinin, sarcomeric)
- tnt-3 (TropoNin T;Troponin T)
- F25H2.12 (Methyltransferase domain-containing protein)
- C46G7.2 (uncharacterized protein)
- pat-4 (Integrin-linked protein kinase homolog pat-4)
- lim-8 (PDZ domain-containing protein)
- act-3 (Actin-3)
- har-1 (Hemiasterlin resistant protein 1)
- M79.2 (Phospholipid/glycerol acyltransferase domain-containing protein)
- exl-1 (Chloride intracellular channel exl-1)
- C04G6.4 (Protein TIC)
- pfd-2 (Prefoldin subunit 2)
- act-4 (Actin;Actin-4)
- ndrr-1 (Protein NDRG3)
- unc-23 (BAG domain-containing protein)
- eva-1 (Protein eva-1;SUEL-type lectin domain-containing protein)
- upb-1 (Beta-ureidopropionase)
- slo-1 (BK channel;Calcium-activated potassium channel slo-1)
- tni-1 (Troponin I 1)
- unc-96 (CRE-UNC-96 protein)
- unc-78 (Actin-interacting protein 1)
- unc-93 (Putative potassium channel regulatory protein unc-93)
- ketn-1 (Kettin homolog)
- rsbp-1 (Abi_C domain-containing protein)
- unc-54 (Myosin-4)
- unc-15 (Paramyosin)
- famh-136 (FAM161 homolog famh-136)
- set-18 (Histone-lysine N-methyltransferase set-18)
- scpl-1 (CTD small phosphatase-like protein 1)
- igdb-1 (Ig-like and fibronectin type-III domain-containing protein 1)
- allo-1 (Allophagy receptor allo-1)
- unc-52 (Basement membrane proteoglycan;Basement membrane-specific heparan sulfate proteoglycan core protein;Ig-like domain-containing protein)
- D2092.4 (Thioredoxin domain-containing protein)
- Y45G5AM.6 (Activin_recp domain-containing protein;Protein sleepless)
- myo-5 (MYOsin heavy chain structural genes)
- alp-1 (LIM zinc-binding domain-containing protein;PDZ and LIM domain protein Zasp)
- tln-1 (FERM domain-containing protein;I/LWEQ domain-containing protein;Talin central domain-containing protein)
- spon-1 (Spondin-1)
- C26D10.3 (Pyridine nucleotide-disulfide oxidoreductase domain-containing protein 1)
- cysl-1 (Cysteine synthase 1)
- frg-1 (Protein FRG1 homolog)
- zig-12 (Ig-like domain-containing protein)
- F53E2.2 (Actin-depolymerizing factor 1)
- cpna-1 (Copine family protein 1)
- gsnl-1 (Gelsolin-like protein 1)
- cnb-1 (EF-hand domain-containing protein;Protein phosphatase 2B regulatory subunit cnb-1)
- mup-2 (Troponin T)
- pck-1 (Phosphoenolpyruvate carboxykinase)
- tag-243 (Costars domain-containing protein)
- rnf-5 (E3 ubiquitin ligase rnf-5;RING finger protein 5;RING-type E3 ubiquitin transferase)
- R31.2 (ANK_REP_REGION domain-containing protein;Ubiquitin-like domain-containing protein)
- deb-1 (Vinculin)
- pat-6 (Paralyzed arrest at two-fold protein 6)
- tni-4 (Troponin I 4)
- gyg-1 (Glycogenin-1)
- F26A3.4 (Protein-tyrosine-phosphatase)
- inso-1 (BTB domain-containing protein)
- gldi-9 (Actin interacting protein 3-like C-terminal domain-containing protein)
- cas-1 (Adenylyl cyclase-associated protein;C-CAP/cofactor C-like domain-containing protein)
- mlc-3 (EF-hand domain-containing protein;Myosin, essential light chain)
- unc-82 (Protein kinase domain-containing protein)
- anmt-1 (Nicotinamide N-methyltransferase)
- F22B5.10 (Calcium load-activated calcium channel homolog)
- unc-27 (Troponin I 2)
- D2063.1 (alcohol dehydrogenase)
- csn-5 (COP9 signalosome complex subunit 5)
- tpi-1 (Triosephosphate isomerase)
- pfn-3 (Profilin-3)
- ZK1321.4 (PDZ domain-containing protein)
- unc-22 (Twitchin;non-specific serine/threonine protein kinase)
- dyc-1 (Dystrophin-like protein 1)
- cutc-1 (Copper homeostasis protein cutC homolog)
- vab-8 (Kinesin-like protein vab-8)
- ttll-12 (Tubulin--tyrosine ligase-like protein 12)
- bkip-1 (BK channel Interacting Protein)
- W03F9.1 (ZPR1 jelly-roll domain-containing protein;Zinc finger protein ZPR1 homolog)
- smg-8 (Nonsense-mediated mRNA decay factor SMG8)
- mlp-1 (Cysteine-rich protein 1)
- dys-1 (Dystrophin;Dystrophin-1)
- sup-10 (Putative potassium channel regulatory protein sup-10)
- mom-4 (Mitogen-activated protein kinase kinase kinase mom-4)
- madd-2 (E3 ubiquitin-protein ligase TRIM9)
- F25H2.4 (MPN domain-containing protein)
- T03G6.3 (Ectonucleotide pyrophosphatase/phosphodiesterase family member 6)
- F15G9.1 (Suppressor protein SRP40)
- F42H10.3 (LIM and SH3 domain protein F42H10.3)
- gei-15 (GEX Interacting protein)
- tnt-2 (Troponin T)
- ctn-1 (Alpha-catulin)
- mak-1 (MAP kinase-activated protein kinase mak-1)
- D1007.4 (AD domain-containing protein)
- F22F7.7 (Gamma-glutamylcyclotransferase;glutathione-specific gamma-glutamylcyclotransferase)
- unc-87 (Protein unc-87)
- arx-5 (putative actin-related protein 2/3 complex subunit 3)
- mel-26 (Protein maternal effect lethal 26;Protein roadkill)
- tnt-4 (Troponin T, skeletal muscle)
- daf-41 (Co-chaperone protein daf-41)
- arrd-15 (Arrestin C-terminal-like domain-containing protein;Arrestin domain-containing protein 15)
- lev-11 (Levamisole resistant protein 11;Tropomyosin;Tropomyosin isoforms a/b/d/f;Tropomyosin isoforms c/e)
- unc-98 (Zinc finger protein unc-98)
- unc-112 (Protein unc-112)
- pat-3 (Integrin beta pat-3)
- hsp-25 (SHSP domain-containing protein)
- F42C5.9 (PH domain-containing protein)
- W03C9.2 (uncharacterized protein)
- myo-2 (Myosin-2)
- uig-1 (PH domain-containing protein;Protein vav)
- pyk-2 (Pyruvate kinase)
- myo-6 (Myosin motor domain-containing protein;Myosin_tail_1 domain-containing protein)
- C04F12.8 (Protein-tyrosine-phosphatase)
- Y43F8B.2 (GSKIP domain-containing protein)
- hgo-1 (Homogentisate 1,2-dioxygenase)
- ufc-1 (Ubiquitin-fold modifier-conjugating enzyme 1)

GO term: contractile muscle fiber
Fibers, composed of actin, myosin, and associated proteins, found in cells of smooth or striated muscle.
Identifier: GO:0043292
Synonyms: contractile fibre
Parent terms: is a intracellular membraneless organelle; is a supramolecular fiber; part of cytoplasm
Child terms with annotated genes: muscle myosin complex (4); myofibril (95); striated muscle dense body (93)
